ERI3-IT1
Homo sapiens, Enrichr library lncHUB lncRNA Co-Expression

Set type: genes whose expression correlates most with the named gene across public RNA-seq samples
Resource: https://amp.pharm.mssm.edu/lnchub/

Genes (100):
- ADAM20 (ADAM metallopeptidase domain 20)
- AGO3 (argonaute RISC catalytic component 3)
- ALMS1 (ALMS1 centrosome and basal body associated protein)
- ANKAR (ankyrin and armadillo repeat containing)
- ANKRD36 (ankyrin repeat domain 36)
- ANKRD36B (ankyrin repeat domain 36B)
- ANKRD61 (ankyrin repeat domain 61)
- ARID1B (AT-rich interaction domain 1B)
- ARID2 (AT-rich interaction domain 2)
- ARL17A (ARF like GTPase 17A)
- ASH1L (ASH1 like histone lysine methyltransferase)
- ATAD2B (ATPase family AAA domain containing 2B)
- BAZ2B (bromodomain adjacent to zinc finger domain 2B)
- BDP1 (BDP1 general transcription factor IIIB subunit)
- BIRC6 (baculoviral IAP repeat containing 6)
- BPTF (bromodomain PHD finger transcription factor)
- BRWD1 (bromodomain and WD repeat domain containing 1)
- BTBD18 (BTB domain containing 18)
- C11orf65 (chromosome 11 open reading frame 65)
- C6orf163 (chromosome 6 open reading frame 163)
- CD160 (CD160 molecule)
- EBLN2 (endogenous Bornavirus like nucleoprotein 2)
- GCNT7 (glucosaminyl (N-acetyl) transferase family member 7)
- GDAP2 (ganglioside induced differentiation associated protein 2)
- GJA9 (gap junction protein alpha 9)
- GPATCH2L (G-patch domain containing 2 like)
- GPR52 (G protein-coupled receptor 52)
- HELB (DNA helicase B)
- HELZ (helicase with zinc finger)
- HMBOX1 (homeobox containing 1)
- INO80D (INO80 complex subunit D)
- KMT2A (lysine methyltransferase 2A)
- KMT2C (lysine methyltransferase 2C)
- LCOR (ligand dependent nuclear receptor corepressor)
- LRRC37A (leucine rich repeat containing 37A)
- MACF1 (microtubule actin crosslinking factor 1)
- MBD5 (methyl-CpG binding domain protein 5)
- MGA (MAX dimerization protein MGA)
- MYSM1 (Myb like, SWIRM and MPN domains 1)
- N4BP2L2 (NEDD4 binding protein 2 like 2)
- NBPF19 (NBPF member 19)
- NKTR (natural killer cell triggering receptor)
- NOTCH2NLA (notch 2 N-terminal like A)
- OCLM
- PHC3 (polyhomeotic homolog 3)
- PHIP (PHIP subunit of CUL4-Ring ligase complex)
- POU5F2 (POU domain class 5, transcription factor 2)
- PROX2 (prospero homeobox 2)
- RBM12B (RNA binding motif protein 12B)
- RBM15 (RNA binding motif protein 15)
- RC3H1 (ring finger and CCCH-type domains 1)
- RPAP2 (RNA polymerase II associated protein 2)
- SHPRH (SNF2 histone linker PHD RING helicase)
- SLC60A2 (solute carrier family 60 member 2)
- SLFNL1 (schlafen like 1)
- SMG1 (SMG1 nonsense mediated mRNA decay associated PI3K related kinase)
- SPATA31G1 (SPATA31 subfamily G member 1)
- SPDYE1 (speedy/RINGO cell cycle regulator family member E1)
- SPDYE16 (speedy/RINGO cell cycle regulator family member E16)
- SPDYE2 (speedy/RINGO cell cycle regulator family member E2)
- SPDYE21 (speedy/RINGO cell cycle regulator family member E21)
- SPDYE2B (speedy/RINGO cell cycle regulator family member E2B)
- SPDYE5 (speedy/RINGO cell cycle regulator family member E5)
- SPDYE6 (speedy/RINGO cell cycle regulator family member E6)
- SPDYE9 (speedy/RINGO cell cycle regulator family member E9)
- TAS2R13 (taste 2 receptor member 13)
- TAS2R19 (taste 2 receptor member 19)
- TAS2R20 (taste 2 receptor member 20)
- TAS2R3 (taste 2 receptor member 3)
- TAS2R30 (taste 2 receptor member 30)
- TAS2R31 (taste 2 receptor member 31)
- TAS2R4 (taste 2 receptor member 4)
- TAS2R43 (taste 2 receptor member 43)
- TAS2R46 (taste 2 receptor member 46)
- TAS2R50 (taste 2 receptor member 50)
- TET2 (tet methylcytosine dioxygenase 2)
- TMPPE (transmembrane protein with metallophosphoesterase domain)
- TNRC6B (trinucleotide repeat containing adaptor 6B)
- TSSK4 (testis specific serine kinase 4)
- TYW5 (tRNA-yW synthesizing protein 5)
- UBN2 (ubinuclein 2)
- USF3 (upstream transcription factor family member 3)
- USP34 (ubiquitin specific peptidase 34)
- VPS13B (vacuolar protein sorting 13 homolog B)
- VPS13C (vacuolar protein sorting 13 homolog C)
- WDPCP (WD repeat containing planar cell polarity effector)
- WDR27 (WD repeat domain 27)
- ZBED6 (zinc finger BED-type containing 6)
- ZBTB37 (zinc finger and BTB domain containing 37)
- ZNF124 (zinc finger protein 124)
- ZNF141 (zinc finger protein 141)
- ZNF236 (zinc finger protein 236)
- ZNF417 (zinc finger protein 417)
- ZNF451 (zinc finger protein 451)
- ZNF460 (zinc finger protein 460)
- ZNF717 (zinc finger protein 717)
- ZNF782 (zinc finger protein 782)
- ZNF808 (zinc finger protein 808)
- ZNF81 (zinc finger protein 81)
- ZNF852 (zinc finger protein 852)
